# aldosterone

Organism: Homo sapiens
Source: Harmonizome dataset Guide to Pharmacology Chemical Ligands of Receptors
Set type: ligand (chemical)
Association: receptor-ligand (chemical) associations by expert curation
Measurement: association by literature curation

A pregnane-based steroidal hormone produced by the outer-section (zona glomerulosa) of the adrenal cortex in the adrenal gland, and acts on the distal tubules and collecting ducts of the kidney to cause the conservation of sodium, secretion of potassium, increased water retention, and increased blood pressure. The overall effect of aldosterone is to increase reabsorption of ions and water in the kidney. (Chemical Entities of Biological Interest Ontology, CHEBI_27584)

Genes (1):
- NR3C2 (nuclear receptor subfamily 3 group C member 2)

Link: http://www.guidetopharmacology.org/GRAC/LigandDisplayForward?ligandId=2872
